Organism: Homo sapiens
Source: Harmonizome dataset DisGeNET Gene-Disease Associations
Set type: disease
Association: gene-disease associations curated from genetic association studies
Measurement: genetic association by data aggregation from genome-wide association and other genetic association studies

Genes (47):
- ACTB (actin beta)
- BHLHE22 (basic helix-loop-helix family member e22)
- BRCA1 (BRCA1 DNA repair associated)
- CD34 (CD34 molecule)
- CD40LG (CD40 ligand)
- CD63 (CD63 molecule)
- CGA (glycoprotein hormones, alpha polypeptide)
- DLD (dihydrolipoamide dehydrogenase)
- F10 (coagulation factor X)
- F5 (coagulation factor V)
- FCGR2A (Fc gamma receptor IIa)
- FERMT3 (FERM domain containing kindlin 3)
- FN1 (fibronectin 1)
- GH1 (growth hormone 1)
- GOLPH3 (golgi phosphoprotein 3)
- GP1BA (glycoprotein Ib platelet subunit alpha)
- GP6 (glycoprotein VI platelet)
- HLA-A (major histocompatibility complex, class I, A)
- HPSE (heparanase)
- HPSE2 (heparanase 2 (inactive))
- ITGA2 (integrin subunit alpha 2)
- ITGA2B (integrin subunit alpha 2b)
- ITGAV (integrin subunit alpha V)
- ITGB2 (integrin subunit beta 2)
- ITGB3 (integrin subunit beta 3)
- KCNMB2 (potassium calcium-activated channel subfamily M regulatory beta subunit 2)
- KCNMB3 (potassium calcium-activated channel subfamily M regulatory beta subunit 3)
- LAD1 (ladinin 1)
- LAMP1 (lysosome associated membrane protein 1)
- LGALS1 (galectin 1)
- LGALS8 (galectin 8)
- MTHFR (methylenetetrahydrofolate reductase)
- NAAA (N-acylethanolamine acid amidase)
- NAGLU (N-acetyl-alpha-glucosaminidase)
- NR1D1 (nuclear receptor subfamily 1 group D member 1)
- PLA2G1B (phospholipase A2 group IB)
- PLA2G2A (phospholipase A2 group IIA)
- PLA2G6 (phospholipase A2 group VI)
- POU2F3 (POU class 2 homeobox 3)
- PRB2 (proline rich protein BstNI subfamily 2)
- SELP (selectin P)
- TBX1 (T-box transcription factor 1)
- THRA (thyroid hormone receptor alpha)
- TLN1 (talin 1)
- TUBB1 (tubulin beta 1 class VI)
- VTN (vitronectin)
- VWF (von Willebrand factor)

Gene set: Thrombasthenia
Link: https://www.disgenet.org/browser/0/1/0/C0040015
